SCN8A (Homo sapiens): relations recorded in MSigDB transcription factor motif sets

SCN8A has its expression controlled by EGR1; ETS2; MAZ; MYOD1; PAX4; RUNX1; TEAD1.